SRF (serum response factor)
Homo sapiens, ChEA3 tissue library, other lower GI

Content: genes co-expressed with the factor in samples of this tissue

Co-expressed genes (300):
SMTN, MYL9, CAVIN1, EMILIN1, SPEG, AOC3, TPM2, COL6A2, PPP1R12C, LIMS2, TAGLN, MAP7D1, PDLIM7, PSD, TEAD3, GNAO1, ASB2, LTBP3, ANXA6, NFIX, PKD1, NCS1, CNN1, ABL1, H1-10,
KDM6B, MLXIP, CSRP1, PIEZO1, KCNH2, DMPK, MAN2B1, CIC, SDC3, MEF2D, TNS1, TNRC18, SKI, FHL1, RAPGEF1, JPH2, MLLT1, SETD1B, ADGRA2, DAB2IP, CACNA1C, ZNRF2P1, LAMB2, AEBP1, NACC2,
LTBP4, MEGF8, MICALL1, KANK2, PBXIP1, THRA, HES4, EHBP1L1, KHSRP, CSNK1G2, MAPKAPK2, C11orf96, MYO9B, ACTN1, MTSS2, HTRA3, PLXNB3, EPHB4, HOXC6, RIN3, PLEC, MCAM, IQSEC1, BAHCC1, PFN1,
SBF1, PKD1P1, PLIN4, KCNQ4, FOXF1, CBX6, VASP, COL6A1, PRRC2A, HSPB7, HSPG2, MYH11, ITPKB, GPR17, BCL9L, MSRB3, SORBS1, ZFAND3, RAVER1, RGMA, SDF4, MIB2, HCFC1, IRAG1, GIPC3,
FBRSL1, TNXB, DNAJB5, MMP23B, RP11-958N24.1, ELN, ITGA7, ARAP1, STK40, LMNA, ULK1, IRF2BPL, HOXC8, ACTA2, NOTCH1, RBPMS2, IGSF9B, WDR1, NDST1, LZTS2, CEP170B, RUSC2, TP53I11, GRIK5, GRIN2D,
SNX33, TUBB6, LMOD1, NCOR2, DHX38, ADGRL1, PIM1, CACNA1H, PRR12, CSF1, FBRS, ARHGEF40, PIP5K1C, TSC22D4, TSPAN18, TLE2, SLC8A2, RNF44, TLN1, ADGRE5, COL4A2, FMOD, TOM1L2, RBM15B, NOP53,
CXCL12, DAAM2, NPAS4, PHF2, CLEC2L, AKT1, TTYH3, HSPB1P1, ZDHHC8, PGM5, ASIC1, DPT, ERF, MTA1, WIZ, TMEM94, MRGPRF, LRP5, TRAF7, ARHGEF18, RXRA, TSPOAP1, NTN1, RP11-1212A22.1, ZMIZ1,
TACR2, GRK2, TEF, SF3A1, EFNB1, CMIP, NUCB1, ZC3H7B, PLXNA1, ARAP3, ZYX, SVIL, CTB-50L17.10, COL5A1, SUPT6H, TUBB2A, MPRIP, PDZD4, ANGPTL2, STK11, PHF1, COL16A1, GLIS2, RP11-434H6.2, CPXM2,
PDK2, TPM1, MYADM, NKX2-3, MEIS3, ABR, RP11-64B16.2, GPR142, CDC42EP5, TRIM8, ATXN2L, DVL3, ELF4, CNOT12, FOXO6, TP53INP2, INTS1, ZNF865, DCHS1, METRNL, TINAGL1, MINK1, NEURL1B, MYO18A, RAI1,
TNK2, IP6K1, DAG1, CALM3, ALKBH5, CIZ1, ADAM19, PODN, ABHD17A, KCNMA1, STAT5B, TMEM250, SMYD1, FNBP1, ARHGEF25, NYAP1, FLII, RTL3, PPP1R12B, FLNA, ACTG2, RASD2, H6PD, BCAR1, SOD3,
BMP4, FZD7, MN1, SYNPO, PI4KA, PNMA1, REPIN1, ADD1, SLC12A4, ZNF219, GNG8, NLGN2, COL8A2, STRN4, RHOB, FAM20C, PCNX3, AGPAT1, MIDEAS, CCN1, PSKH1, MAFK, ADCY5, IGFBP5, ITM2C,
ABCA2, CTDSP2, RBPMS, SEPTIN9, NTSR1, AKAP17A, CSK, EHD1, SPNS2, KCTD2, TFE3, FLNC, TRIP10, SORCS2, BRSK1, WBP1L, NECTIN2, RAB35, HLX, TM9SF4, AGRN, U2AF2, PKD1P6, DUSP8, FBLIM1
